Cell type: Immune cell, Undefined, Renal Clear Cell Carcinoma
Species: Homo sapiens
Database: CellMarker 2.0
Cell Ontology: CL:0000738
Papers: Cell surface profiling using high-throughput flow cytometry: a platform for biomarker discovery and analysis of cellular heterogeneity. PloS one 2014 (PMID 25170899)
Tissue: Undefined
Condition: Renal Clear Cell Carcinoma

Marker genes (33):
- CCR5 (C-C motif chemokine receptor 5): reported as CD195; experiment (PMID 25170899)
- CCR8 (C-C motif chemokine receptor 8): experiment (PMID 25170899)
- CD2 (CD2 molecule): experiment (PMID 25170899)
- CD28 (CD28 molecule): experiment (PMID 25170899)
- CD3: experiment (PMID 25170899)
- CD4 (CD4 molecule): experiment (PMID 25170899)
- CD45RB: experiment (PMID 25170899)
- CD45RO: experiment (PMID 25170899)
- CD48 (CD48 molecule): experiment (PMID 25170899)
- CD5 (CD5 molecule): experiment (PMID 25170899)
- CD52 (CD52 molecule): experiment (PMID 25170899)
- CD53 (CD53 molecule): experiment (PMID 25170899)
- CD6 (CD6 molecule): experiment (PMID 25170899)
- CD60b: experiment (PMID 25170899)
- CD69 (CD69 molecule): experiment (PMID 25170899)
- CD7 (CD7 molecule): experiment (PMID 25170899)
- CD86 (CD86 molecule): experiment (PMID 25170899)
- CD96 (CD96 molecule): experiment (PMID 25170899)
- FCGR2A (Fc gamma receptor IIa): reported as CD32; experiment (PMID 25170899)
- HLA-DR: experiment (PMID 25170899)
- ICAM3 (intercellular adhesion molecule 3): reported as CD50; experiment (PMID 25170899)
- ITGAL (integrin subunit alpha L): experiment (PMID 25170899)
- ITGAM (integrin subunit alpha M): experiment (PMID 25170899)
- ITGB2 (integrin subunit beta 2): reported as CD18; experiment (PMID 25170899)
- LAIR1 (leukocyte associated immunoglobulin like receptor 1): reported as CD305; experiment (PMID 25170899)
- LILRB3 (leukocyte immunoglobulin like receptor B3): experiment (PMID 25170899)
- LY9 (lymphocyte antigen 9): reported as CD229; experiment (PMID 25170899)
- PTPRC (protein tyrosine phosphatase receptor type C): reported as CD45; experiment (PMID 25170899)
- SIGLEC5 (sialic acid binding Ig like lectin 5): reported as CD170; experiment (PMID 25170899)
- SIRPG (signal regulatory protein gamma): reported as CD172g; experiment (PMID 25170899)
- SLAMF6 (SLAM family member 6): reported as CD352; experiment (PMID 25170899)
- SLAMF7 (SLAM family member 7): reported as CD319; experiment (PMID 25170899)
- SPN (sialophorin): reported as CD43; experiment (PMID 25170899)
